# regulation of retina development in camera-type eye

Organism: Danio rerio
Source: Gene Ontology annotations
Aspect: biological process
Evidence codes: IMP mutant phenotype

Any process that modulates the frequency, rate or extent of retina development in camera-type eye.

Genes annotated directly (2):
- eys (EGF-like photoreceptor maintenance factor): acts upstream of or within, IMP PMID:34502064
- sf3b4 (splicing factor 3b, subunit 4): acts upstream of or within, IMP PMID:37263342

Further genes annotated to more specific terms (3):
- csf1ra (colony stimulating factor 1 receptor, a)
- olfm1a (olfactomedin 1a)
- atp6v1h (ATPase H+ transporting V1 subunit H)

Identifier: GO:1902866
Synonyms: regulation of retina development in camera-style eye
Parent terms: is a regulation of developmental process
Regulates: regulates retina development in camera-type eye
Child terms with annotated genes: positive regulation of retina development in camera-type eye (3)
